spermatogenic failure 99
Saccharomyces cerevisiae S288C, Alliance of Genome Resources disease annotations

A spermatogenic failure characterized by male infertility due to asthenoteratozoospermia with severely reduced sperm progressive motility, sperm with a thin midpiece, absence of the annulus, and disorganization of the mitochondrial sheath that has material basis in homozygous mutation in the SEPTIN4 gene (603696) on chromosome 17q22.

Identifier: DOID:0070728
Synonyms: SPGF99
Parent terms: is a autosomal recessive disease; is a spermatogenic failure
Evidence codes: IEA electronic annotation

Associated genes (1):
- CDC3 (septin CDC3): implicated via orthology, IEA based on SEPTIN4 (Hsa)
